Disease: gastroschisis
Species: Mus musculus
Database: Rat Genome Database disease ontology annotations
Description: A congenital defect with major fissure in the ABDOMINAL WALL lateral to, but not at, the UMBILICUS. This results in the extrusion of VISCERA. Unlike OMPHALOCELE, herniated structures in gastroschisis are not covered by a sac or PERITONEUM.
Identifier: DOID:11044
Synonyms: congenital fissure of the abdominal cavity; gastroschises
Parent terms: is a physical disorder; is a Abdominal Hernia; is a Musculoskeletal Abnormalities
Evidence codes: IAGP association of genotype and phenotype; ISO sequence orthology

Genes annotated directly (11):
- Kit (Kit proto-oncogene receptor tyrosine kinase): severity, ISO PMID:15486901
- Nos2 (nitric oxide synthase 2, inducible): ISO PMID:21960425
- Lrp1 (low density lipoprotein receptor-related protein 1): IAGP from MouseDO
- Dmd (dystrophin, muscular dystrophy): ISO from ClinVar PMID:21681106
- Kif1a (kinesin family member 1A): ISO from ClinVar PMID:25741868
- Ep300 (E1A binding protein p300): ISO from ClinVar PMID:25741868
- Add1 (adducin 1): ISO PMID:17051589
- Trip12 (thyroid hormone receptor interactor 12): ISO from ClinVar PMID:25741868
- Kat6b (K(lysine) acetyltransferase 6B): ISO from ClinVar PMID:25741868
- Igf1r (insulin-like growth factor I receptor): ISO PMID:23381816
- Ogt (O-linked N-acetylglucosamine (GlcNAc) transferase (UDP-N-acetylglucosamine:polypeptide-N-acetylglucosaminyl transferase)): ISO from ClinVar PMID:25741868
